Parachartergus vespiceps testaceus: curated Gene Ontology annotations
Source: UniProt-GOA
Evidence codes: EXP inferred from experiment

extracellular region (cellular component, GO:0005576)
- P0DQT3 (Polybia-MP-II): located in, EXP PMID:28108242
